Organism: Gallus gallus
Source: Gene Ontology annotations
Aspect: biological process
Evidence codes: IBA biological aspect of ancestor; IEA electronic annotation; ISS sequence or structural similarity

Genes annotated directly (3):
- SCT (secretin): involved in, ISS
- SZT2 (seizure threshold 2 homolog (mouse)): involved in, IBA; IEA
- TLDC1 (TBC/LysM-associated domain containing 1): involved in, IEA; ISS

Genes annotated directly: involved in, IBA (5):
GC PRL GH AFP ALB

Genes annotated directly: involved in, IEA (5):
ACACB ATF4 ATG7 MTOR RPS6KB1

Further genes annotated to more specific terms (166):
SESN4 EIF2AK3 MIOS PTER YWHAG PIM1 LRRK2 ZFYVE1 SESN1 PAK1 FOXO1 FOXK1 CYP24A1 FOLR3 HSPA5 MAPK3 LAMTOR1 ATXN3 ULK2 TBC1D5 WDR59 A0A8V0YNK0 KICS2 WIPI2 RRAGC
HLCS KYNU GIP BBS4 LARP1 SPP1 STK24 BMPR2 MLXIPL ITFG2 IMPACT RIPOR1 BCKDHB TRIM32 NCOA3 SREBF1 MAP3K5 EP300 ATF2 PRKD1 FASN TRPA1 SMDT1 WNK4 WDR45B
ULK1 MC4R SREBF2 EIF2AK2 CREBBP PAK2 RPTOR STK26 FAS APPL2 HTR4 NUAK2 INHBB YWHAZ STK11 FAM107A PCK1 ELAPOR1 LARS VPS41 MCU MYBBP1A ATG14 NFKBIZ CHRNB4
PCSK9 GHRL OMA1 POMC NPPC CNTN2 BGLAPL TBL2 ALPL FOLR1 TBC1D7 PRKAA2 TSC2 GABARAPL2 OGT GPR155 GATSL3 GCN1 LRP11 GDF15 STK39 LAMP2 POSTN JMY EIF4G1
YARS RBP4 TRPV4 HCRT PLD1 A0A8V1AFM6 KAT2B PDK4 SIRT2 SORL1 NFE2L2 SEH1L SESN3 EIF2AK1 PAK4 RNF152 PAK6 SFRP1 OTUD3 EIF2S1 PAK3 GCGR MKKS BCAS3 EIF2AK4
KLF10 PRKAG1 FOXK2 VDR TFEB PRKAG2 PCK2 DEPDC5 ZC3H12A BHLHA15 CARTPT LOC100859819 SESN2 CHRNA3 ADCY3 BECN1 KPTN NPRL3 LAMTOR3 AXIN1 A0A8V0ZSH6 FES GCG BMT2 BGLAP
SYNGAP1 MAP1LC3B CLEC16A PIK3R4 KRT40 WDR24 FLCN GAS6 PLIN2 ASNS SIRT1 GHSR LEP RRAGD ULK3 PPARA

GO term: response to nutrient levels
Any process that results in a change in state or activity of a cell or an organism (in terms of movement, secretion, enzyme production, gene expression, etc.) as a result of a stimulus reflecting the presence, absence, or concentration of nutrients.
Identifier: GO:0031667
Parent terms: is a response to stimulus
Child terms with annotated genes: response to dietary excess (10); response to nutrient (28); cellular response to nutrient levels (120); response to food (2); regulation of appetite (19); response to starvation (115); response to caloric restriction (1); response to oxygen-glucose deprivation (1)
